Organism: Canis lupus familiaris
Source: Gene Ontology annotations
Aspect: biological process
Evidence codes: IBA biological aspect of ancestor; IEA electronic annotation

Genes annotated directly (2):
- DNPH1 (2'-deoxynucleoside 5'-phosphate N-hydrolase 1): involved in, IEA; IBA
- HDDC2 (HD domain containing 2): involved in, IEA

Further genes annotated to more specific terms (7):
ADA, DPYS, NT5C, NT5C1A, PNP, URAD, XDH

GO term: deoxyribonucleoside monophosphate catabolic process
The chemical reactions and pathways resulting in the breakdown of a deoxyribonucleoside monophosphate, a compound consisting of a nucleobase linked to a deoxyribose sugar esterified with phosphate on the sugar.
Identifier: GO:0009159
Synonyms: deoxyribonucleoside monophosphate breakdown; deoxyribonucleoside monophosphate catabolism; deoxyribonucleoside monophosphate degradation
Parent terms: is a nucleoside monophosphate catabolic process
Child terms with annotated genes: purine deoxyribonucleoside monophosphate catabolic process (6); pyrimidine deoxyribonucleoside monophosphate catabolic process (2)
